# Trapoxin

Organism: Homo sapiens
Source: Probes & Drugs

Targets (12):
- HDAC5 (histone deacetylase 5): biochemical pActivity 8.0; cellular pActivity 8.4
- HDAC1 (histone deacetylase 1): biochemical pActivity 8.0; cellular pActivity 8.4
- HDAC8 (histone deacetylase 8): biochemical pActivity 8.0; cellular pActivity 8.4
- HDAC4 (histone deacetylase 4): biochemical pActivity 8.0; cellular pActivity 8.4
- HDAC6 (histone deacetylase 6): biochemical pActivity 8.0; cellular pActivity 8.4
- HDAC2 (histone deacetylase 2): biochemical pActivity 8.0; cellular pActivity 8.4
- HDAC3 (histone deacetylase 3): biochemical pActivity 8.0; cellular pActivity 8.4
- HDAC9 (histone deacetylase 9): biochemical pActivity 8.0; cellular pActivity 8.4
- HDAC11 (histone deacetylase 11): biochemical pActivity 8.0; cellular pActivity 8.4
- HDAC10 (histone deacetylase 10): biochemical pActivity 8.0; cellular pActivity 8.4
- HDAC7 (histone deacetylase 7): biochemical pActivity 8.0; cellular pActivity 8.4
- HDA106: biochemical pActivity 8.0
